GO term: protein targeting to peroxisome
Species: Nakaseomyces glabratus CBS 138
Database: Gene Ontology annotations
Description: The process of directing proteins towards the peroxisome, usually using signals contained within the protein.
Identifier: GO:0006625
Synonyms: protein-peroxisome targeting
Parent terms: is a protein targeting; is a establishment of protein localization to peroxisome
Aspect: biological process
Evidence codes: ISO sequence orthology

Genes annotated directly (6):
- PEX3 (Pex3p): acts upstream of or within, ISO PMID:16978390
- PEX13 (peroxin PEX13): acts upstream of or within, ISO PMID:16978390
- PEX6 (AAA family ATPase peroxin 6): acts upstream of or within, ISO PMID:16978390
- PEX7 (Pex7p): acts upstream of or within, ISO PMID:16978390
- PEX5 (Pex5p): acts upstream of or within, ISO PMID:16978390
- PEX8 (Pex8p): acts upstream of or within, ISO PMID:16978390
